# hsa-miR-4442

Organism: Homo sapiens
Source: Harmonizome dataset TargetScan Predicted Nonconserved microRNA Targets
Set type: microRNA
Association: target gene-microRNA associations predicted using nonconserved miRNA seed sequences
Measurement: association by computational motif search

Genes (60):
SLC9A2, CDCP1, PSME4, DDX46, TFG, CDR1, GLI4, TMEM167B, USP30, VIT, PGRMC2, UCN2, H2BW1, ACP3, UBR7, TRAF7, ANKRD45, BRME1, AJAP1, SP8, CELF1, NEURL4, SMARCA5, DUSP16, HAO2,
GYS1, SLC25A15, MYDGF, BCL3, IFFO1, COQ8A, PROSER1, PHLPP1, ABLIM1, EXTL3, RBBP9, PLCB2, CYB561, ADD1, ARC, ATPAF2, P2RX5, CDHR3, LDLR, MFGE8, UBE2J2, PIM3, ACSL4, FAIM2, NFIC,
MATCAP2, PFKFB4, FAM53B, SERPINB5, ASAP1, ANP32A, BAIAP2, CYP7A1, GARNL3, ANKRD23

Link: http://www.targetscan.org/cgi-bin/targetscan/vert_70/targetscan.cgi?mirg=hsa-miR-4442
